Erignathus barbatus: curated Gene Ontology annotations
Source: UniProt-GOA
Evidence codes: ISS sequence or structural similarity

NADH dehydrogenase (ubiquinone) activity (molecular function, GO:0008137)
- MT-ND4L (NADH-ubiquinone oxidoreductase chain 4L): enables, ISS

cytoplasm (cellular component, GO:0005737)
- SRY (Sex-determining region Y protein): located in, ISS

mitochondrial inner membrane (cellular component, GO:0005743)
- MT-CYB (Cytochrome b): located in, ISS
- MT-ND4L: located in, ISS

nuclear speck (cellular component, GO:0016607)
- SRY: located in, ISS

nucleus (cellular component, GO:0005634)
- SRY: located in, ISS

respiratory chain complex I (cellular component, GO:0045271)
- MT-ND4L: part of, ISS
